# Pulmonary Fibrosis

Organism: Homo sapiens
Source: Enrichr library GeDiPNet 2023
Set type: genes associated with a disease
Resource: http://gedipnet.bicnirrh.res.in/

Genes (147):
ABCA3, ACTA2, ADIPOQ, AGT, ALMS1, AP3B1, AREG, ASAH1, ATP11A, BMP15, BMP7, BTNL2, CALCA, CASP10, CAT, CAV1, CCL11, CCL2, CCL3, CCL4, CCL5, CCN2, CCR2, CCR3, CCR6,
CEBPA, CEBPB, CFD, CFTR, CLCA4, CMA1, COL3A1, CSF2, CSF3, CTLA4, CXCL2, CXCL8, CYSLTR2, DCTN4, DKC1, DPP9, DSP, EDN1, EGF, ELN, ESR1, FAM111B, FAM13A, FAS, FASLG,
FGF1, FGF2, FGF7, FN1, FSHR, FYN, GPER1, GREM1, HGF, HIF1A, HLA-DPA1, HLA-DPB1, HLA-DRB1, HMGB1, HMOX1, HPS1, HPS4, IGF1, IL12B, IL13, IL1B, IL1RN, IL4, IL5, IL6,
IRF5, KIAA0319L, LAMB1, MAPT-AS1, MECP2, MIR101-1, MIR10A, MIR122, MIR125A, MIR140, MIR200C, MIR26B, MIR29C, MIR30A, MIR326, MIR345, MIR378A, MIR425, MMP2, MMP3, MMP9, MRPS22, MTOR, MUC5B, NFE2L2,
NHP2, NKX2-1, NOP10, NR5A1, NUP107, PARN, PARP1, PDGFA, PDGFB, PLAU, PLEC, PRKCD, PRTN3, PSMC3IP, PTPN22, PTX3, RASGRP1, RCBTB1, RNF168, RTEL1, RTEL1-TNFRSF6B, SERPINA1, SFTPA1, SFTPA2, SFTPC,
SKIL, SMAD7, SOD1, SOD3, SP110, SPIDR, SPP1, STAT3, STAT6, STN1, STX1A, TERC, TERT, TGFA, TGFB1, THOC2, TIMP1, TINF2, TNF, TOLLIP, TTYH1, WNT5A
